Organism: Homo sapiens
Source: Probes & Drugs

Targets (6):
- FFP: biochemical pActivity 4.55
- MEN1 (menin 1): biochemical pActivity 4.45
- KMT2A (lysine methyltransferase 2A): biochemical pActivity 4.45
- GRM1 (glutamate metabotropic receptor 1): antagonist; biochemical pActivity 5.1; cellular pActivity 5.06
- CYP1A2 (cytochrome P450 family 1 subfamily A member 2): biochemical pActivity 4.5
- TDP1 (tyrosyl-DNA phosphodiesterase 1): biochemical pActivity 4.4

Compound: LY 367385
